Phenotype: increased urinary system tumor incidence
Species: Mus musculus
Database: Mouse Genome Informatics, Mammalian Phenotype annotations of single-gene genotypes
Description: greater than the expected number of tumors originating in the urinary system in a given population in a given time period
Identifier: MP:0010289
Synonyms: increased urinary system tumour incidence
Parent terms: is a abnormal renal/urinary system morphology; is a increased organ/body region tumor incidence
Child terms with annotated genes: increased urinary bladder carcinoma incidence (2); increased kidney tumor incidence (11)

Genes whose perturbation gives this phenotype (3):
- Cdkn1a (cyclin dependent kinase inhibitor 1A): Cdkn1a<tm1Tyj>/Cdkn1a<tm1Tyj> PMID:11507077
- Ralgapa2 (Ral GTPase activating protein, alpha subunit 2 (catalytic)): Ralgapa2<tm1Hhor>/Ralgapa2<tm1Hhor> PMID:22450745
- Trp53 (transformation related protein 53): Trp53<tm1Tyj>/Trp53<+> PMID:21151170

Further genes annotated to more specific terms (13):
Ahr, Cdkn2c, Dkc1, Flcn, Hat1, Htatip2, Nf2, Pcbp4, Pkd1, Rgsc1050, Sptbn1, Tsc1, Tsc2
